Organism: Mus musculus
Source: miEAA, miRTarBase mature

microRNAs (1):
mmu-miR-741-3p

microRNA set: Bhlha15
